microRNA set: positive regulation of CD4-positive, alpha-beta T cell activation (GO:2000516)
Species: Homo sapiens
Database: miEAA, GO Annotations indirect mature

microRNAs (104):
hsa-let-7a-5p, hsa-miR-1224-5p, hsa-miR-1237-3p, hsa-miR-1238-3p, hsa-miR-124-3p, hsa-miR-124-5p, hsa-miR-1248, hsa-miR-1250-3p, hsa-miR-1252-5p, hsa-miR-1277-5p, hsa-miR-128-3p, hsa-miR-1297, hsa-miR-1304-5p, hsa-miR-130b-5p, hsa-miR-132-3p, hsa-miR-136-5p, hsa-miR-141-5p, hsa-miR-142-5p, hsa-miR-148a-5p, hsa-miR-153-5p, hsa-miR-16-5p, hsa-miR-190a-3p, hsa-miR-192-3p, hsa-miR-204-5p, hsa-miR-211-5p,
hsa-miR-216a-3p, hsa-miR-22-5p, hsa-miR-26a-5p, hsa-miR-26b-5p, hsa-miR-27a-3p, hsa-miR-27b-3p, hsa-miR-3144-3p, hsa-miR-3148, hsa-miR-3190-3p, hsa-miR-3200-3p, hsa-miR-335-3p, hsa-miR-340-5p, hsa-miR-34b-3p, hsa-miR-3609, hsa-miR-3681-3p, hsa-miR-3692-3p, hsa-miR-3915, hsa-miR-3928-3p, hsa-miR-3938, hsa-miR-3978, hsa-miR-410-3p, hsa-miR-4278, hsa-miR-4465, hsa-miR-4489, hsa-miR-4496,
hsa-miR-4645-3p, hsa-miR-4689, hsa-miR-4716-3p, hsa-miR-4752, hsa-miR-4753-3p, hsa-miR-4755-5p, hsa-miR-4760-3p, hsa-miR-4776-3p, hsa-miR-4799-5p, hsa-miR-5006-3p, hsa-miR-5011-5p, hsa-miR-502-5p, hsa-miR-515-5p, hsa-miR-5189-3p, hsa-miR-519e-5p, hsa-miR-532-5p, hsa-miR-542-3p, hsa-miR-548ah-5p, hsa-miR-548az-5p, hsa-miR-548c-3p, hsa-miR-548m, hsa-miR-548t-5p, hsa-miR-5584-3p, hsa-miR-5590-3p, hsa-miR-5692a,
hsa-miR-5696, hsa-miR-5697, hsa-miR-579-3p, hsa-miR-6124, hsa-miR-623, hsa-miR-627-3p, hsa-miR-651-3p, hsa-miR-6516-3p, hsa-miR-656-3p, hsa-miR-664a-3p, hsa-miR-664b-3p, hsa-miR-664b-5p, hsa-miR-670-3p, hsa-miR-6732-5p, hsa-miR-6794-5p, hsa-miR-6805-5p, hsa-miR-6809-3p, hsa-miR-6813-3p, hsa-miR-6832-3p, hsa-miR-6833-5p, hsa-miR-6846-5p, hsa-miR-6848-5p, hsa-miR-6853-3p, hsa-miR-6858-5p, hsa-miR-6875-3p,
hsa-miR-6884-3p, hsa-miR-7977, hsa-miR-875-5p, hsa-miR-942-5p
